# nucleotide-excision repair, DNA damage recognition

Organism: Xenopus tropicalis
Source: Gene Ontology annotations
Aspect: biological process
Evidence codes: IBA biological aspect of ancestor

The identification of lesions in DNA, such as pyrimidine-dimers, intrastrand cross-links, and bulky adducts. The wide range of substrate specificity suggests the repair complex recognizes distortions in the DNA helix.

Genes annotated directly (1):
- xpa (xeroderma pigmentosum, complementation group A): involved in, IBA

Identifier: GO:0000715
Parent terms: is a chromosome organization; part of nucleotide-excision repair
